Organism: Homo sapiens
Source: Enrichr library PFOCR Pathways 2023
Set type: genes read from a pathway figure of a published paper
Resource: https://pfocr.wikipathways.org/

Genes (9):
- CXCL8 (C-X-C motif chemokine ligand 8)
- TRAF6 (TNF receptor associated factor 6)
- MMP9 (matrix metallopeptidase 9)
- JAK2 (Janus kinase 2)
- CXCL5 (C-X-C motif chemokine ligand 5)
- IL17RC (interleukin 17 receptor C)
- IL6R (interleukin 6 receptor)
- MMP3 (matrix metallopeptidase 3)
- CXCL1 (C-X-C motif chemokine ligand 1)

Gene set: PMC7547786 F2
Study: PMC7547786
